# WASF2

Organism: Homo sapiens
Source: miEAA, miRTarBase mature

microRNAs (113):
hsa-miR-3155b hsa-miR-1224-5p hsa-miR-6891-3p hsa-miR-769-3p hsa-miR-6728-3p hsa-miR-920 hsa-miR-3612 hsa-miR-1343-5p hsa-miR-3619-5p hsa-miR-1276 hsa-miR-146a-5p hsa-miR-4514 hsa-miR-195-3p hsa-miR-3167 hsa-miR-5591-5p hsa-miR-3667-3p hsa-miR-423-5p hsa-miR-3610 hsa-miR-3615 hsa-miR-6728-5p hsa-miR-4284 hsa-miR-5194 hsa-miR-4424 hsa-miR-6511a-5p hsa-miR-26b-5p
hsa-miR-3677-5p hsa-miR-6499-3p hsa-miR-6734-5p hsa-miR-16-2-3p hsa-miR-96-3p hsa-miR-6873-5p hsa-miR-1-3p hsa-miR-4690-5p hsa-miR-197-3p hsa-miR-3944-5p hsa-miR-4757-5p hsa-miR-4691-5p hsa-miR-626 hsa-miR-4300 hsa-miR-4638-5p hsa-miR-876-5p hsa-miR-425-5p hsa-miR-670-3p hsa-miR-1914-3p hsa-miR-6876-3p hsa-miR-940 hsa-miR-6072 hsa-miR-5089-5p hsa-miR-4692 hsa-miR-7-5p
hsa-miR-6721-5p hsa-miR-3184-5p hsa-miR-6513-5p hsa-miR-4713-5p hsa-miR-6754-3p hsa-miR-3120-3p hsa-miR-4279 hsa-miR-4264 hsa-miR-654-5p hsa-miR-6741-3p hsa-miR-887-5p hsa-miR-583 hsa-miR-3173-3p hsa-miR-24-3p hsa-miR-1238-3p hsa-miR-6792-3p hsa-miR-4695-5p hsa-miR-5188 hsa-miR-6738-5p hsa-miR-4304 hsa-miR-4696 hsa-miR-412-3p hsa-miR-143-5p hsa-miR-6749-3p hsa-miR-1827
hsa-miR-629-3p hsa-miR-4438 hsa-miR-1910-5p hsa-miR-6891-5p hsa-miR-3614-5p hsa-miR-4512 hsa-miR-6734-3p hsa-miR-7151-3p hsa-miR-1307-3p hsa-miR-34a-5p hsa-miR-1910-3p hsa-miR-484 hsa-miR-214-3p hsa-miR-627-3p hsa-miR-124-3p hsa-miR-4311 hsa-miR-1304-3p hsa-miR-4487 hsa-miR-4261 hsa-miR-9500 hsa-miR-216b-3p hsa-miR-650 hsa-miR-6744-3p hsa-miR-3155a hsa-miR-541-3p
hsa-miR-761 hsa-miR-939-5p hsa-miR-455-3p hsa-miR-4286 hsa-miR-505-5p hsa-miR-5003-3p hsa-miR-875-3p hsa-miR-451b hsa-miR-450b-3p hsa-miR-877-3p hsa-miR-8064 hsa-miR-5582-5p hsa-miR-6726-5p
